Organism: Rattus norvegicus
Source: miRDB v6.0
Method: targets predicted by MirTarget, scored from 50 to 100; a score above 80 is most likely real

Predicted targets, score 80 to 90 (2):
- Msmb (microseminoprotein, beta)
- Ralgapb (Ral GTPase activating protein non-catalytic subunit beta)

Predicted targets, score 90 to 100 (1):
- Ddn (dendrin)

microRNA: rno-miR-381-5p
